Gene list: PMC3102637-1471-2105-12-99-S2.XLSX-11 Sigpathways In AA P 0 001-Unnamed 67 TEAD1
Species: Homo sapiens
Database: Enrichr library Rummagene transcription factors
Study: PMC3102637
Set type: gene sets mined from supplementary tables of open-access papers
Resource: https://rummagene.com/

Genes (10):
CACNA1A, CACNB3, CALM1, CALM3, IGF1R, ITPR1, LIMK2, PLA2G4A, PNLIPRP1, S1PR3
